# Motor Cortex-cross-species cluster-Layer 5 Glutamatergic Neuron, Intratelencephalon-Projecting 2

Organism: Homo sapiens
Source: Enrichr library Azimuth 2023
Set type: marker genes of a cell type
Resource: https://azimuth.hubmapconsortium.org/

Genes (9):
- PRUNE2 (prune homolog 2 with BCH domain)
- PCDH7 (protocadherin 7)
- TMSB10 (thymosin beta 10)
- ARSJ (arylsulfatase family member J)
- CAMK2D (calcium/calmodulin dependent protein kinase II delta)
- LRRK1 (leucine rich repeat kinase 1)
- PDE1C (phosphodiesterase 1C)
- DNAH6 (dynein axonemal heavy chain 6)
- FSTL4 (follistatin like 4)
